Organism: Homo sapiens
Source: DSigDB
Evidence: PubChem bioassay activity

Targets (1):
- STK33 (serine/threonine kinase 33)

Compound: bufalin
